rad
Homo sapiens, Harmonizome dataset GeneRIF Biological Term Annotations

The chemical reactions and pathways resulting in the breakdown of a protein or peptide encoded by an aberrant message and associated with a stalled ribosome. Degradation is initiated by the covalent attachment of a ubiquitin group, or multiple ubiquitin groups, to the ribosome-associated protein. (Gene Ontology, GO_1990116)

Set type: biological term
Association: gene-biological term associations from literature-supported statements describing functions of genes
Measurement: association by literature curation

Genes (7):
AR, CACNA1C, CACNA1D, CCNDBP1, RAD9A, RAMAC, RRAD
